follicle-stimulating hormone receptor binding
Rattus norvegicus, Gene Ontology annotations

Binding to a follicle-stimulating hormone receptor.

Identifier: GO:0031762
Synonyms: follicle stimulating hormone receptor binding; FSH receptor binding
Parent terms: is a G protein-coupled receptor binding
Aspect: molecular function
Evidence codes: IDA direct assay; IEA electronic annotation; IPI physical interaction

Genes annotated directly (3):
- Arrb2 (arrestin, beta 2): enables, IPI with Fshr PMID:16899567; IEA
- Myh9 (myosin, heavy chain 9): enables, IDA PMID:20068007
- Arrb1 (arrestin, beta 1): enables, IPI with Fshr PMID:16899567; IEA
